Organism: Homo sapiens
Source: Harmonizome dataset CTD Gene-Disease Associations
Set type: disease
Association: gene-disease associations by manual literature curation
Measurement: association by literature curation

Genes (1647):
TP53I3 ENO1 MGP ADCY5 RASA1 ACTN4 EZR SNRPD3 EEF1A1 PGR HNRNPA1 TMEM37 BASP1 TF RAN EPCAM SNCG LIN7A COMT STAT5A PEBP1 RPL6 RPL3 SCD RB1
SELENOP APC H3-3B KRT5 GLYCAM1 G0S2 DES MPZL1 ATP5IF1 LSR ACTB AQP1 PKM COL5A1 PTBP1 PIK3R1 PDGFA TKT PSMA4 CCNH CAPZB PADI4 CASK ANXA1 ANXA2
ANXA4 GATM HRAS EFEMP1 LPL SPINT2 DBI PRDX2 RBP1 RBP4 RCN1 RASGRF2 PHB1 LGALS7 RASSF1 IL6ST FN1 KRT71 UBE2I S100A8 S100A6 BRCA1 INSIG1 PLK2 ALCAM
TPM3 PRLR PTGER1 TSC22D1 THRSP VAMP8 CORO1A YWHAZ FABP4 PGAM1 CNN3 EIF5A NSMF CDC42 PRL EPHX1 HBA1 SCARB1 MDH2 XDH PPARA KITLG KNG1 ACTG1 EGFR
CDH1 TRPS1 SOX9 SRSF2 UCP2 ERBB2 GNAI2 GDA RPS14 GGT1 TLE4 SLC25A10 SGK1 S1PR1 CDK4 MIF ESR2 ESR1 SLC12A2 TUBB2B PSME1 FURIN CDS1 GSS ID4
ID3 CSN2 CSN3 PTN NDN MRC2 GATA3 CCND1 MT-CO1 ACSL1 STMN1 DUSP6 STAT3 CDKN1A CYP1B1 CCNB1 TSC22D3 GSTM1 DCN NEDD9 CYP2E1 MKI67 HSPE1 TFPI TOP2A
CEBPB IGFBP3 PCNA F3 GADD45A EGR1 KLF4 CA2 CYP1A1 ID2 UGCG FOS ABCD3 CASP8 HPRT1 JUN DNMT1 IRS1 SLC16A1 ECE1 CCND3 CLU COL6A3 GPX3 CYP1A2
ME1 EIF4EBP1 TP53 LGALS3 SERPINB2 AKAP12 FAM107A TNC ACOX2 ACLY NEXN FASN IGFBP2 IGFBP1 OLFML3 GSTA3 HMGCS1 HSPB1 SFN GSTP1 CDK1 RAD51 BTG1 CD74 THBS1
CCNE1 CCN2 IFRD1 CITED2 SULT1A1 AURKA CDKN1C ANGPTL4 IDI1 PTHLH IGFBP4 GALR2 STK17B MYO5A CDK2 TAGLN FKBP5 SREBF1 BAX FOXO3 DNMT3A SOCS3 DUSP1 MDM2 TM4SF1
ARHGDIB SPARC MAT2A ATP1B1 GSTA1 KRAS POR TGFBR2 MGMT IGF1 SLC2A1 MTHFD2 PROM1 ATM NREP PITPNC1 AOX1 MAF IVNS1ABP APAF1 SMAD3 BHLHE40 ELOVL6 SLC38A2 ERCC1
ZBTB16 SESN1 ALDOA XRCC3 SLCO4C1 CD3D RHOBTB1 SPP1 ARG2 APOB CAPG ALDH2 FASLG SMAD7 NME1 ATXN3 DEPP1 CCN1 MAP3K1 ATF3 FAM110B TTC39C XPC SLC38A4 C1S
CAPN2 VEGFA PKP2 CDKN1B DEPDC1 RSAD2 EDNRB HSPA2 BLNK TGFB2 ADD3 NQO1 DKK1 HSPD1 ADCY7 NABP1 FDFT1 HMOX1 ABCG2 MTOR SQLE SLC2A2 MFGE8 IRF1 FBLN2
KLF10 HSPA1A TNFSF10 GADD45G BUB1 COL1A1 S100A9 GPSM2 ARRDC3 CD38 PTP4A1 UAP1 SYNGR3 ALDH3A1 SLC7A5 GPD2 CENPE DPP4 DSC2 DDIT4L E2F3 DUSP8 CSF1R PHLDA3 FSHB
SAMHD1 SPSB1 PIM1 BTG2 SP1 CEBPD DBP CENPA ACTA2 HSD11B1 PFKM EIF1 FHL2 FHL1 CTNNB1 CYP7B1 CD24 ARG1 MN1 MLLT3 SPRY1 SATB1 ANXA3 EGR3 EZH2
CASP6 CASP3 CCNA2 KLF9 RBM24 TIMP3 DDIT4 IGF1R H2AX PTEN HELLS G6PD MYC HSD11B2 CDC20 GCLC MMP3 IL4 STAT2 IRX3 BMP5 TAP1 RND3 AKR1C3 BCL2
ENPP2 SQSTM1 APEX1 HMGB2 BIRC5 CCR2 GSN STAT1 RAD51AP1 GLS WSB1 FOXQ1 PRR15 SORL1 FOXO1 HBB FILIP1L NFE2L3 AGL ELOVL1 PIR ISG15 FAS PIGA PRKCD
MAPK14 G2E3 APOBEC3B RRM2B SLC7A11 LSS ITPR1 MCL1 ASNS LGALS1 NAMPT MSMO1 LITAF SOX4 ASPH IER3 SMC2 SOD2 PPP1R2 TFF2 UGT2B17 FDPS CAT CTSH UGT1A1
KRT8 CTSC CCNB2 SLC25A30 RGS10 DEK ENDOD1 MMP11 ASGR1 UCK2 MTUS1 TNFRSF21 CD59 GRB10 TCF19 ELF3 CBR1 INHBA CYB5A EMP1 GPR137B KRT23 PTPRE COL3A1 YAP1
GREM2 F2R XRCC1 SELENBP1 PCSK9 PROCR LMCD1 SPAG5 CLDN3 ABCC1 MYL1 NGEF HSD17B2 VCAM1 ROCK1 ANLN FBXO31 CHAC2 CD5 ABCC5 ABLIM1 SOS1 BAG1 PSRC1 CSK
NAT2 CIDEA SMOX ALDH4A1 IRAG2 SPIN4 EGR2 GSTT1 GEM CXCR4 TNFSF9 IGFBP5 SESN2 SAT1 FNIP2 CD52 CDK5R1 ETV4 LIMA1 ORC1 CCND2 HSD17B7 ADH1A TFPI2 HP
HNRNPD TMTC1 CREBBP SIAH2 EFHD1 EI24 SDCBP NCF2 IFNG HIPK2 RND1 KRT17 PTGS1 MAPT GSTM3 CDKN2C EGF HSPA8 ALAS2 NR2F2 SERPINE2 EVI2A CRLS1 GBP1 CCL20
TIMP1 APOD PTGS2 CD36 CALR SKAP2 CACYBP PERP TCF7L2 RBBP8 C3 GAPDH KRT19 BUB1B PLOD2 RTN4 RASD1 LIFR TMCC1 SLC39A11 HSPH1 GOLM1 PLEKHA2 GCLM BAD
LDHA IFIH1 RHOU E2F7 FCGR2A ABCC3 GLUL CDC25C TIMP2 EDA2R UBD CEACAM1 GAS2L3 MEIS1 ADSS1 SMYD3 WAS DEPTOR MPG ACSS2 DHRS2 NET1 CLDN7 ST3GAL5 TNNC1
GJA1 CTSD HSF1 TGFB3 ECT2 IFIT3 ECI1 LEF1 TTK GCK RPS6KB1 VIM IL2 HSD17B12 MAP4K4 RBBP6 RARA PTK2 BBC3 WNT5A RGL1 HSP90AA1 EHHADH WNT4 QSOX1
CSNK2A2 H2BC21 TFRC EDN1 PTX3 HES1 MR1 RNF19B JCHAIN SGO2 DSG2 LMO4 CYB5R1 ARID2 STOM GPC1 DDB2 AGR2 KAT2B DLAT ORM1 APOC3 CLDN4 IRF7 CCNG1
RPSA PLAU EMP3 FZD2 ANKRD12 STX8 PGAP1 FOXN3 SH3BGRL STK17A SAP18 NFKBIZ E2F8 CCL2 GH1 ID1 NAT1 HSPA5 KLF2 PRC1 KIF23 BSG ACOT1 ODC1 SPON1
MTSS1 RRM2 PCP4 BCL6B CCDC80 FBN1 COL18A1 EIF5 ADA NFKB1 TXNIP CEL SERPIND1 PAK1 CEBPA NR4A1 LMNA MCM6 TAF5 ACSM5 ZNF395 ADCYAP1R1 IFT20 WBP1L DDIT3
PBK HHIPL2 FCGR2B MSH6 THRA SLC40A1 HOXA1 BAMBI RAMP1 EPHA4 ABHD3 DRAM1 TIAM1 UBC IFIT1 CST3 MYB CDH2 USP18 DGAT2 ATP8B1 EFNA1 FOXA1 CYP2S1 CHEK2
TUBA8 FNBP1L PDLIM3 NADK2 POLR3G S100A16 H3C4 SH3BGRL2 CLDN14 MBP AURKB FMO1 HSPA1B WEE1 PRAG1 PTCHD4 AIF1 CDH11 DNAJB6 KIF15 MMP9 ITGB2 CFB BCL6 S100A10
LMNB1 PFKFB3 CXCL10 ALAS1 RPA3 ZFAND5 MSI2 FGD4 FAM13A IGFBP7 BCL2L1 FADS1 HERPUD1 GSK3B RASA2 MDFIC QARS EID3 LAMB3 HK2 APOC1 KLF5 MMP7 PTGER4 ADAMTS1
CTH RELA CXCL1 MMP2 CLMN MAP3K12 PRRX1 RASSF4 TUFT1 H2BC5 PRKAB2 PCLAF KLF13 NUPR1 CRYAB TPM1 CYP17A1 COQ8A RBBP4 ACSL5 TMPO ABHD17B SERPINE1 ADCY6 ARL4D
HSP90AB1 IL1R1 DHFR SLC49A4 MICB ARSG NIBAN2 PKDCC DMXL2 XBP1 BARD1 LUM SLC16A3 IER2 SOX7 TMEM97 OPN3 RNF144A TFF3 HIF1A SKP2 GPNMB PLPP3 GAS6 PDK4
SLC3A2 KLF6 SFRP2 SNAI2 CD63 FBXO5 POLA1 WIPI1 MYH10 CDKN2A ADORA2B DAG1 RAB27B PLAC8 ANTXR1 RALA DDAH2 MBNL1 S1PR3 STIL TNIK CTSB LCN2 GSTA2 NR1D1
SOCS2 NFKBIA CHEK1 MCAM SULF2 CRABP2 CYP27B1 PGPEP1 EED UBL3 ANKH FAM110C GOLIM4 MFAP5 S1PR5 JUNB MYLK CADPS2 FXYD3 CENPU PIGR MAG PSME4 ADH4 UBE2T
PTPRC FMO5 MAPK8 DAPK1 GSTO1 NUSAP1 TXNRD1 EDC3 CYS1 PROSER2 KCTD6 SDK1 TAF1A RPS6 CAV1 CASP2 ALDH1B1 HOPX PSAP B4GALT1 F13A1 MMP12 LCK ARID5B GSPT1
ARHGAP18 CSF1 C1QA HOXA10 HNRNPM TMEM107 INTS7 SEPTIN6 PMAIP1 HSPA9 APOE PDK1 PSAT1 NPM1 MSH2 CD44 PAPSS2 MAP2K4 PLK3 SLC6A6 MVP INHBB IL4R NAV2 CMPK2
WWTR1 ARRDC2 CD151 LMAN1 MAP3K5 BRCA2 BNIP3 PAH ZFP36L1 FABP3 RGS2 RNF146 RIPOR2 FAM43A SPAG4 SLC25A45 NR3C1 NCOA4 BSCL2 ECM1 CLCA1 PTPRG CLIP1 TSPAN8 ELOVL3
RRS1 DLGAP5 CIP2A ALPK3 RFC3 KIF1B EFR3A MAP2K3 SPOCD1 NBEA RUNX1 SLC41A1 IFNGR1 MIR21 NFE2L2 PRKCB TPI1 FADD CDKN2B MUC1 MYBL2 NID2 VAV3 MAP4 P2RX4
TSKU ATP2A1 RSRP1 TYROBP RCAN2 COL1A2 PLCD3 AP3M2 FUT4 CDK13 QKI TBC1D1 FMO4 KRT80 VLDLR KIF20A LYN XPA BCAT1 PLK1 UNG FAM234B XRCC6 GAB1 FRZB
RORC STX3 LTBP1 IL17RB IQGAP2 PFKP PF4 GHR MAP3K8 TUBB6 RRAD AHR CASP1 CEACAM5 MPC2 NTN4 HOXD8 SCX ITM2A CYBB SH3YL1 AMPD2 CD3E GALC PRKX
B3GNT5 ECHDC3 ALPK2 ZBTB14 CNOT1 PDIK1L DOK4 P2RX5 STARD13 RNF213 ENC1 PRIM2 CBX5 TRAF4 CDKN2D CCPG1 PPBP DLC1 ADIPOR2 YWHAE DAB2 BIK SPC25 ALDH1A1 ADIPOQ
ABCC2 GSTA5 FADS2 ACACA IL15 PPP1R3C ATP2B1 RASGRP1 EIF3A EIF4G2 TMT1A FABP1 CKB GDF10 SOAT1 BAZ1A UBA5 BUB3 TFCP2L1 OSBPL3 CCR9 PHTF2 DSTN RNF144B BCL2L11
CISH CDO1 CIRBP LAMC2 LIF CREM CCL5 H6PD MXI1 AGO2 LRG1 MEF2A ARPC1B PTPRK ST3GAL1 MIR638 TEKT1 NEK2 C1QB SPNS2 SLC25A44 GLUD2 IAH1 CFLAR GDPD5
MIR22HG MPZL2 STRBP SP4 LPGAT1 EIF1AX BACE2 ATP9A CARMIL1 MT1A ZEB1 RORA MEF2C TGIF1 PRKAR2B PCSK6 NAT8 CACNA2D1 CCN3 TPP1 GPT2 DBF4 NFIC CASP9 SLC31A1
MGST3 SLC27A2 NT5E PTGR1 DNAJB9 B2M TNF DCT CDCA7 PLA1A LPO RPS6KA5 IFNGR2 HAO2 UFSP2 TBC1D10C PDSS1 EEIG1 SOSTDC1 PLLP INPP4B BAG4 BMP2K RNF145 SBK1
SETD5 SLC43A1 HIPK3 TFB1M FABP6 HEATR1 MYH14 ANO1 NRP1 UBE2C DHCR7 ATP5F1A SPTBN1 ALOX5AP AFP USP12 FCRLA ANGPTL7 RPE XPO4 PPARG UPK3A POLR2J LHB SORBS1
OPTN NID1 ANKRD37 PIK3R3 ETV5 BCAR3 PPP1R15A DHRS3 SFPQ DIO2 XRCC2 CD37 SLC17A5 CITED4 MMAB DIAPH3 MANEA PARP1 DIDO1 HOMER2 COBL AGTRAP MPRIP SOCS5 FMOD
GNMT FGF7 BMP7 ACP5 GBP2 NOTCH1 NT5DC2 CHI3L1 SLC13A3 APLN EEF2 LSP1 RPS27L GOT1 GPX4 TGFB1 TNFRSF1A INSR PTPN1 CCNF ERRFI1 MAOA CYP2B6 VDR WFDC2
RAD51C COL12A1 MRC1 PRODH PALLD PDE4D NKAIN1 CEP128 KCTD20 EIF4E3 DNAJB1 CEP152 ISG20L2 RPAP3 SLC16A14 PTTG1 GTF2E2 CC2D1B CAPN9 BEX2 SNRPD1 PBLD DOCK9 IGSF1 SALL1
MEN1 PALMD RHBDF2 CD302 GPRC5C FARS2 BMAL2 TSC22D2 RFTN1 TREM2 FAR1 TBC1D8 ALPL AQP9 CBR3 HMMR TCF4 CHAC1 NCOR1 CFL1 SLC1A3 MAPK9 ICAM1 FGFR1 SLC2A3
SLCO2A1 TUBB BDH1 HSPB8 GPAM CD8A LOXL1 CXCL3 KMT2A GBE1 EIF4A2 BGN EOMES ACSS1 TMTC2 CNBP ITGB7 CLYBL DARS1 OGFRL1 RPIA PDGFRL REV1 DNAJB2 MAP2K1
MYO1D KCNJ1 PKP4 CD200 DHX58 PANK1 STIP1 GAL HMGCS2 AQP3 NR4A2 PDIA3 RESF1 IL1A ZNF711 HDAC2 MMP13 LOXL2 CCT2 GFRA1 IRF9 GAS1 LY6E MAPK3 MIR93
ASS1 TIPARP ART5 DOCK5 SCUBE2 ZNF148 RAB40C MYL12B TBC1D2B TBCK SCLT1 TMC7 CCDC85A PTGR3 HEATR3 MMD2 STRN4 HS2ST1 NR1I3 BMP2 TFF1 MB ROCK2 SLC4A4 TPD52
SOX2 LAMA3 RAB31 RASA3 ZFPM1 RAD51B ZBP1 PRP4K CTNND2 CELSR2 PALM2AKAP2 MICAL2 RAB11A SEC63 CD83 PLCB1 ABCB1 E2F1 NFKBIB STC2 FUS CALD1 RPS6KA1 IER5 CSRP2
SORT1 IFIT2 TIA1 PTPN12 G3BP1 QPCT PLD3 PPID PTPN21 CHCHD10 NUP155 REV3L GALNT10 JAM2 SMTN MAP3K4 PALS2 MYO10 COL15A1 FCGRT TENT5C RBM12 ADORA1 MME AKT2
CYP11A1 EIF4E CD8B RMI2 PTGR2 LEPROT HYLS1 PUM2 PIF1 GEMIN2 MYOZ2 LOXL4 SETD7 S100A2 B3GALNT2 LYVE1 RAB1B SEMA3F ABHD15 TMPRSS6 RGMB TMOD4 PPL ESRRA MDK
IL18 PLAT GDF15 MAPK1 ATF4 CCL7 HAMP CD68 GJB2 ERBB3 MAP1B LGALS3BP RBM3 OPA1 PTPN13 AMIGO2 RGS19 MATN2 CPM PIK3C2A PELO COL5A3 MFN1 FXYD1 LGR5
GNAT1 ARHGAP5 ABHD14B LY6D SEC62 CDV3 CSF2 SLC20A1 DUSP5 MIR1915 HOXC8 SLURP1 HSF4 UBXN2A IL6 COMMD6 IL33R SFRP1 MT1G MYO1B SHCBP1 TNS1 TOB1 AKR1D1 EEF2K
CD14 UNC50 PWP2 TM7SF3 COIL WASHC3 DTWD1 HOXD10 TP53INP2 TLK1 KRCC1 HUWE1 RBM43 TMEM117 TMEM40 TMEM106A C1GALT1 USP4 PKIB CD81 PITX2 RAPH1 PDLIM5 IFRD2 MYOG
GPM6A NNAT CAVIN1 THBD ACO1 GSTT2 IRS2 LDHB IL1R2 IL1B SERPINA3 CKAP2 NFIL3 CLDN1 EXT1 WDR1 KIF4A TCF12 SLIT3 NPL PRPS1 LBR PPP1R1A OSBPL1A TRIM63
GAS2 LAMA4 CLK1 COL5A2 AKAP9 TNFRSF19 PHGDH PER2 GJB1 JAG1 SERPINH1 FBXO11 EPB41L2 RWDD2B FIBIN NIPSNAP2 UBR5 RAC3 PARP12 TENT5B SERPINA12 CHRD TTC27 ZNF652 UBAC1
PCDH19 KLHL2 CERS6 SEC22A FAM171B MICALL2 MARCKS MAFF MCM4 GUSB DFFA HHEX NUCB2 FANCC LYZ DNAJC12 TP53INP1 STEAP1 TSHZ1 IFI6 ADRM1 TNFAIP3 OGG1 PSD3 ALB
CD93 CDC42BPA SCNN1A MAP2K6 H3C10 KLHDC4 EIF4ENIF1 KHNYN DNAI3 NKIRAS2 EID2B PTCH1 PSMB9 CYP26B1 NCAPG EFNB2 ANGPT1 NDC80 DNAJB4 CXCL12 MAOB EAF2 MYCBP2 S100A13 CSTA
CKLF AVPI1 CPD RAB8B STARD4 CTPS1 HMGN3 PLP1 IKBKE GNL3 AACS GJA4 SMOC2 CRYM HINT1 MYOF CCDC50 TCIM UACA UBXN1 APOLD1 CKS1B MPHOSPH9 KYAT3 SUCNR1
MANSC1 ACADVL TMSB10 PAQR8 ADAM22 KLHL29 MAP4K3 CD69 POSTN SUSD4 SLC39A8 SIN3A LTV1 CRYBG1 MCUB PHF19 PLD1 HSD17B1 ATP5F1B FST CXCL9 MCM5 TNFRSF11B C6orf52 CP
EPO GPX2 PIK3CA MYH7 SLC39A14 DUSP10 ZMAT3 SLC25A4 HTRA1 NFIX STAR TDG VSNL1 FOXP2 HHIP CD82 ASCL1 FNDC3B S100A1 MOGAT1 NUDT4 EPHX2

Set: Mammary Neoplasms, Animal
Link: http://ctdbase.org/detail.go?type=disease&acc=MESH:D015674
